Transcription factor: ZNF514 (zinc finger protein 514)
Species: Homo sapiens
Database: DoRothEA, low-confidence levels D and E
Confidence scale: A (highest, curated) to E (lowest, predicted from motifs or co-expression)

Confidence E, positive mode of regulation (146):
- KAT2A (lysine acetyltransferase 2A)
- PRPSAP1 (phosphoribosyl pyrophosphate synthetase associated protein 1)
- ANKAR (ankyrin and armadillo repeat containing)
- LRRC37A2 (leucine rich repeat containing 37 member A2)
- SLC35E2B (solute carrier family 35 member E2B)
- CBFA2T2 (CBFA2/RUNX1 partner transcriptional co-repressor 2)
- IFT20 (intraflagellar transport 20)
- USP40 (ubiquitin specific peptidase 40)
- AAAS (aladin WD repeat nucleoporin)
- LUC7L3 (LUC7 like 3 pre-mRNA splicing factor)
- ECHDC2 (enoyl-CoA hydratase domain containing 2)
- FBXO44 (F-box protein 44)
- MYO15B (myosin XVB)
- ZNF83 (zinc finger protein 83)
- AKT2 (AKT serine/threonine kinase 2)
- RNPC3 (RNA binding region (RNP1, RRM) containing 3)
- PNISR (PNN interacting serine and arginine rich protein)
- PPP1R3E (protein phosphatase 1 regulatory subunit 3E)
- ING4 (inhibitor of growth family member 4)
- C15orf40 (chromosome 15 open reading frame 40)
- SFI1 (SFI1 centrin binding protein)
- BBS1 (Bardet-Biedl syndrome 1)
- RSRP1 (arginine and serine rich protein 1)
- MRNIP (MRN complex interacting protein)
- RBM5 (RNA binding motif protein 5)
- WDR59 (WD repeat domain 59)
- ZNF337 (zinc finger protein 337)
- NISCH (nischarin)
- RABL2A (RAB, member of RAS oncogene family like 2A)
- ATM (ATM serine/threonine kinase)
- SPIN3 (spindlin family member 3)
- ZNF493 (zinc finger protein 493)
- USP21 (ubiquitin specific peptidase 21)
- SRRM1 (serine and arginine repetitive matrix 1)
- PRPF39 (pre-mRNA processing factor 39)
- ZNF182 (zinc finger protein 182)
- ZNF785 (zinc finger protein 785)
- TRIM73 (tripartite motif containing 73)
- HEMK2 (HemK methyltransferase 2, ETF1 glutamine and histone H4 lysine)
- STX16 (syntaxin 16)
- MATR3 (matrin 3)
- NUMA1 (nuclear mitotic apparatus protein 1)
- ARL10 (ARF like GTPase 10)
- RNF213 (ring finger protein 213)
- DMTF1 (cyclin D binding myb like transcription factor 1)
- DIP2A (DIP2 acetate--CoA ligase A)
- C2orf68 (chromosome 2 open reading frame 68)
- POGZ (pogo transposable element derived with ZNF domain)
- THOC1 (THO complex subunit 1)
- ZNF33B (zinc finger protein 33B)
- SRSF5 (serine and arginine rich splicing factor 5)
- RABL2B (RAB, member of RAS oncogene family like 2B)
- CATSPER2 (cation channel sperm associated 2)
- LRSAM1 (leucine rich repeat and sterile alpha motif containing 1)
- FAM111A (FAM111 trypsin like peptidase A)
- ABCD4 (ATP binding cassette subfamily D member 4)
- YJEFN3 (YjeF N-terminal domain containing 3)
- LIG1 (DNA ligase 1)
- INTS3 (integrator complex subunit 3)
- METTL3 (methyltransferase 3, N6-adenosine-methyltransferase complex catalytic subunit)
- ZNF76 (zinc finger protein 76)
- SEMA4F (ssemaphorin 4F)
- TMEM234 (transmembrane protein 234)
- DPH7 (diphthamide biosynthesis 7)
- FRA10AC1 (FRA10A associated CGG repeat 1)
- ACP6 (acid phosphatase 6, lysophosphatidic)
- C12orf76 (chromosome 12 open reading frame 76)
- NPHP3 (nephrocystin 3)
- EFHC1 (EF-hand domain containing 1)
- WDR27 (WD repeat domain 27)
- SCAI (suppressor of cancer cell invasion)
- SLC25A27 (solute carrier family 25 member 27)
- DMAP1 (DNA methyltransferase 1 associated protein 1)
- HEMK1 (HemK methyltransferase 1, mitochondrial release factors N(5)-glutamine)
- MED12 (mediator complex subunit 12)
- POLG2 (DNA polymerase gamma 2, accessory subunit)
- INTS4 (integrator complex subunit 4)
- ZNF345 (zinc finger protein 345)
- ZNF558 (zinc finger protein 558)
- AP1G2 (adaptor related protein complex 1 subunit gamma 2)
- HCN3 (hyperpolarization activated cyclic nucleotide gated potassium channel 3)
- ZNF506 (zinc finger protein 506)
- TTLL3 (tubulin tyrosine ligase like 3)
- TTC21A (tetratricopeptide repeat domain 21A)
- LRRC37B (leucine rich repeat containing 37B)
- PHC1 (polyhomeotic homolog 1)
- FAM149B1 (family with sequence similarity 149 member B1)
- PAN2 (poly(A) specific ribonuclease subunit PAN2)
- TIAL1 (TIA1 cytotoxic granule associated RNA binding protein like 1)
- ZBTB37 (zinc finger and BTB domain containing 37)
- COA1 (cytochrome c oxidase assembly factor 1)
- SPIN2A (spindlin family member 2A)
- SLC27A1 (solute carrier family 27 member 1)
- CFAP70 (cilia and flagella associated protein 70)
- JMJD7-PLA2G4B (JMJD7-PLA2G4B readthrough)
- WBP1 (WW domain binding protein 1)
- ZNF605 (zinc finger protein 605)
- ARL17A (ARF like GTPase 17A)
- CAPRIN2 (caprin family member 2)
- SMIM12 (small integral membrane protein 12)
- SH2B1 (SH2B adaptor protein 1)
- MBTD1 (mbt domain containing 1)
- CCDC14 (coiled-coil domain containing 14)
- ATG16L2 (autophagy related 16 like 2)
- ZNF117 (zinc finger protein 117)
- RCCD1 (RCC1 domain containing 1)
- SLC71A3P (solute carrier family 71 member 3, pseudogene)
- IFT172 (intraflagellar transport 172)
- OFD1 (OFD1 centriole and centriolar satellite protein)
- AHSA2P (activator of HSP90 ATPase homolog 2, pseudogene)
- N4BP2L1 (NEDD4 binding protein 2 like 1)
- PPOX (protoporphyrinogen oxidase)
- RHD (Rh blood group D antigen)
- METTL17 (methyltransferase like 17)
- R3HDM2 (R3H domain containing 2)
- TBC1D17 (TBC1 domain family member 17)
- MLLT6 (MLLT6, PHD finger containing)
- CFAP44 (cilia and flagella associated protein 44)
- DNASE1 (deoxyribonuclease 1)
- EIF2D (eukaryotic translation initiation factor 2D)
- NPIPA1 (nuclear pore complex interacting protein family member A1)
- FAM193B (family with sequence similarity 193 member B)
- ZNF248 (zinc finger protein 248)
- ZFC3H1 (zinc finger C3H1-type containing)
- MYH7B (myosin heavy chain 7B)
- KCTD7 (potassium channel tetramerization domain containing 7)
- TMEM63A (transmembrane protein 63A)
- SCNN1D (sodium channel epithelial 1 subunit delta)
- SLC35E2A (solute carrier family 35 member E2A (pseudogene))
- RAD52 (RAD52 DNA repair protein)
- PARP6 (poly(ADP-ribose) polymerase family member 6)
- TRMT10B (tRNA methyltransferase 10B)
- ZNF471 (zinc finger protein 471)
- ZFP14 (ZFP14 zinc finger protein)
- TRIM52 (tripartite motif containing 52)
- WDR73 (WD repeat domain 73)
- CDRT4 (CMT1A duplicated region transcript 4)
- TTC14 (tetratricopeptide repeat domain 14)
- ARGLU1 (arginine and glutamate rich 1)
- DFFB (DNA fragmentation factor subunit beta)
- ZNF862 (zinc finger protein 862)
- L3MBTL1 (L3MBTL histone methyl-lysine binding protein 1)
- LENG8 (leukocyte receptor cluster member 8)
- CSAD (cysteine sulfinic acid decarboxylase)
- DDX17 (DEAD-box helicase 17)
- ZBED8 (zinc finger BED-type containing 8)
